# histone reader activity

Organism: Schizosaccharomyces pombe
Source: Gene Ontology annotations
Aspect: molecular function
Evidence codes: IBA biological aspect of ancestor; IEA electronic annotation; ISO sequence orthology; ISS sequence or structural similarity

A chromatin adaptor activity that brings together a protein and a specific form of histone, either modified by a post-translational modification, or the unmodified form. Histone readers have roles in many processes, including in centromere function or in modulating the accessibility of cis-regulatory regions to the transcription machinery.

Genes annotated directly (7):
- png1 (chromatin modification-related protein): enables, ISO
- chp1 (heterochromatin (HP1) family chromodomain protein Chp1): enables, IEA
- pdp3 (PWWP domain-containing protein): enables, ISS
- swd3 (Set1C complex WD repeat protein Swd3): enables, IBA
- png2 (chromatin modification family protein Png2): enables, ISO
- bdf2 (bromodomain-containing protein): enables, IBA
- nto1 (histone acetyltransferase complex subunit Nto1): enables, IBA

Further genes annotated to more specific terms (7):
crb2, sgf29, chp2, set3, pdp1, swi6, clr4

Identifier: GO:0140566
Synonyms: histone reader
Parent terms: is a chromatin-protein adaptor activity
Child terms with annotated genes: ubiquitin-modified histone reader activity (1); histone H3 reader activity (8); histone H4 reader activity (3); histone H2A reader activity (1)
